HNRNPA2B1 (Homo sapiens): relations recorded in MSigDB transcription factor motif sets

HNRNPA2B1 has its expression controlled by ATF2; ATF4; CREB1; CUX1; E2F1; E2F4; E4F1; FOXO4; GATA1; GATA6; HSF1; HSF2; IRF1; LEF1; MAZ; ONECUT1; PAX4; SP1; STAT1; TFDP1; TFDP2.